# AAUCUUU

Organism: Gallus gallus
Source: miEAA, miRBase Seed family mature

microRNAs (1):
gga-miR-12234-3p
